Regulon: HCA2 binding targets (part 3 of 4)
Species: Arabidopsis thaliana
Database: Plant Cistrome DAP-seq (O'Malley et al. 2016)
Family: C2C2dof
Product: Dof-type zinc finger DNA-binding family protein
GEO sample: GSM1925186
Assay: DAP-seq on native, methylated leaf genomic DNA
Peaks: 29881
Target rule: peak summit from 1,000 bp upstream to 200 bp downstream of the gene start

Genes with a peak near their start, continued:
AT4G18530, AT4G18570, AT4G18580, AT4G18590, AT4G18596, AT4G18630, AT4G18690, AT4G18720, AT4G18815, AT4G18820, AT4G18840, AT4G18850, AT4G18905, AT4G18930, AT4G18950, AT4G18975, AT4G19050, AT4G19060, AT4G19150, AT4G19160, AT4G19180, AT4G19191, AT4G19200, AT4G19220, AT4G19250,
AT4G19360, AT4G19380, AT4G19400, AT4G19410, AT4G19440, AT4G19450, AT4G19460, AT4G19530, AT4G19550, AT4G19570, AT4G19590, AT4G19670, AT4G19740, AT4G19750, AT4G19760, AT4G19830, AT4G19890, AT4G19925, AT4G19930, AT4G19940, AT4G19950, AT4G19970, AT4G20040, AT4G20095, AT4G20190,
AT4G20300, AT4G20430, AT4G20450, AT4G20760, AT4G20770, AT4G20790, AT4G20800, AT4G20860, AT4G20880, AT4G20930, AT4G20970, AT4G20980, AT4G21065, AT4G21215, AT4G21240, AT4G21260, AT4G21310, AT4G21366, AT4G21450, AT4G21520, AT4G21660, AT4G21700, AT4G21705, AT4G21770, AT4G21780,
AT4G21865, AT4G21870, AT4G21880, AT4G21910, AT4G21920, AT4G21950, AT4G21970, AT4G22060, AT4G22110, AT4G22160, AT4G22165, AT4G22170, AT4G22212, AT4G22214, AT4G22217, AT4G22233, AT4G22280, AT4G22285, AT4G22305, AT4G22350, AT4G22360, AT4G22440, AT4G22505, AT4G22513, AT4G22520,
AT4G22560, AT4G22620, AT4G22720, AT4G22730, AT4G22758, AT4G22770, AT4G22860, AT4G22900, AT4G22960, AT4G22980, AT4G23000, AT4G23040, AT4G23050, AT4G23110, AT4G23120, AT4G23350, AT4G23370, AT4G23380, AT4G23390, AT4G23432, AT4G23440, AT4G23520, AT4G23530, AT4G23610, AT4G23620,
AT4G23670, AT4G23720, AT4G23770, AT4G23870, AT4G23895, AT4G23930, AT4G24015, AT4G24025, AT4G24026, AT4G24030, AT4G24050, AT4G24060, AT4G24110, AT4G24140, AT4G24170, AT4G24175, AT4G24204, AT4G24231, AT4G24300, AT4G24310, AT4G24420, AT4G24430, AT4G24565, AT4G24610, AT4G24644,
AT4G24710, AT4G24780, AT4G24805, AT4G24970, AT4G24973, AT4G25030, AT4G25150, AT4G25170, AT4G25330, AT4G25433, AT4G25580, AT4G25790, AT4G25835, AT4G25870, AT4G25885, AT4G25980, AT4G26020, AT4G26030, AT4G26040, AT4G26060, AT4G26120, AT4G26130, AT4G26280, AT4G26390, AT4G26410,
AT4G26470, AT4G26483, AT4G26490, AT4G26540, AT4G26580, AT4G26582, AT4G26650, AT4G26660, AT4G26675, AT4G26701, AT4G26710, AT4G26830, AT4G26880, AT4G26910, AT4G26950, AT4G27050, AT4G27240, AT4G27350, AT4G27360, AT4G27415, AT4G27435, AT4G27450, AT4G27560, AT4G27585, AT4G27590,
AT4G27595, AT4G27620, AT4G27640, AT4G27660, AT4G27740, AT4G27745, AT4G27840, AT4G27870, AT4G27885, AT4G27890, AT4G27980, AT4G28080, AT4G28100, AT4G28140, AT4G28150, AT4G28260, AT4G28290, AT4G28300, AT4G28330, AT4G28370, AT4G28380, AT4G28400, AT4G28410, AT4G28430, AT4G28650,
AT4G28690, AT4G28770, AT4G28775, AT4G28780, AT4G28800, AT4G28811, AT4G28815, AT4G28820, AT4G28830, AT4G28840, AT4G28920, AT4G28930, AT4G28940, AT4G29020, AT4G29030, AT4G29033, AT4G29035, AT4G29070, AT4G29100, AT4G29103, AT4G29110, AT4G29200, AT4G29450, AT4G29560, AT4G29590,
AT4G29600, AT4G29620, AT4G29640, AT4G29650, AT4G29654, AT4G29680, AT4G29735, AT4G29780, AT4G29790, AT4G29920, AT4G29950, AT4G29970, AT4G30020, AT4G30030, AT4G30040, AT4G30130, AT4G30250, AT4G30260, AT4G30330, AT4G30350, AT4G30500, AT4G30620, AT4G30630, AT4G30670, AT4G30770,
AT4G30790, AT4G30820, AT4G30825, AT4G30830, AT4G30940, AT4G31000, AT4G31010, AT4G31020, AT4G31030, AT4G31100, AT4G31110, AT4G31140, AT4G31240, AT4G31248, AT4G31250, AT4G31265, AT4G31270, AT4G31280, AT4G31290, AT4G31330, AT4G31350, AT4G31360, AT4G31408, AT4G31410, AT4G31450,
AT4G31460, AT4G31620, AT4G31640, AT4G31660, AT4G31695, AT4G31740, AT4G31760, AT4G31830, AT4G31880, AT4G31895, AT4G31985, AT4G32000, AT4G32020, AT4G32030, AT4G32090, AT4G32140, AT4G32160, AT4G32190, AT4G32272, AT4G32295, AT4G32330, AT4G32342, AT4G32350, AT4G32360, AT4G32370,
AT4G32440, AT4G32475, AT4G32480, AT4G32510, AT4G32600, AT4G32620, AT4G32670, AT4G32700, AT4G32750, AT4G32760, AT4G32780, AT4G32785, AT4G32820, AT4G32860, AT4G32920, AT4G32924, AT4G32930, AT4G32950, AT4G32960, AT4G32970, AT4G32990, AT4G33040, AT4G33080, AT4G33110, AT4G33130,
AT4G33140, AT4G33160, AT4G33170, AT4G33230, AT4G33280, AT4G33290, AT4G33400, AT4G33440, AT4G33560, AT4G33590, AT4G33700, AT4G33740, AT4G33820, AT4G33830, AT4G33860, AT4G33870, AT4G33890, AT4G33900, AT4G33930, AT4G33940, AT4G33960, AT4G33980, AT4G33985, AT4G34180, AT4G34220,
AT4G34270, AT4G34272, AT4G34280, AT4G34320, AT4G34480, AT4G34540, AT4G34555, AT4G34560, AT4G34588, AT4G34600, AT4G34630, AT4G34750, AT4G34840, AT4G34881, AT4G34950, AT4G34975, AT4G35070, AT4G35200, AT4G35210, AT4G35270, AT4G35320, AT4G35335, AT4G35360, AT4G35370, AT4G35380,
AT4G35510, AT4G35540, AT4G35660, AT4G35720, AT4G35725, AT4G35730, AT4G35733, AT4G35810, AT4G35820, AT4G35837, AT4G35850, AT4G35985, AT4G35987, AT4G36032, AT4G36052, AT4G36140, AT4G36170, AT4G36180, AT4G36190, AT4G36270, AT4G36390, AT4G36430, AT4G36460, AT4G36470, AT4G36520,
AT4G36550, AT4G36560, AT4G36580, AT4G36590, AT4G36600, AT4G36660, AT4G36750, AT4G36840, AT4G36860, AT4G36970, AT4G36988, AT4G37022, AT4G37080, AT4G37100, AT4G37110, AT4G37180, AT4G37210, AT4G37220, AT4G37240, AT4G37250, AT4G37280, AT4G37290, AT4G37295, AT4G37380, AT4G37409,
AT4G37420, AT4G37445, AT4G37510, AT4G37520, AT4G37530, AT4G37550, AT4G37660, AT4G37690, AT4G37810, AT4G37830, AT4G37860, AT4G37880, AT4G37900, AT4G37950, AT4G38050, AT4G38052, AT4G38070, AT4G38215, AT4G38250, AT4G38340, AT4G38380, AT4G38480, AT4G38520, AT4G38660, AT4G38670,
AT4G38780, AT4G38781, AT4G38790, AT4G38810, AT4G38825, AT4G38900, AT4G38950, AT4G38980, AT4G39040, AT4G39150, AT4G39160, AT4G39170, AT4G39190, AT4G39200, AT4G39230, AT4G39235, AT4G39240, AT4G39270, AT4G39290, AT4G39345, AT4G39360, AT4G39380, AT4G39470, AT4G39580, AT4G39600,
AT4G39630, AT4G39675, AT4G39700, AT4G39720, AT4G39750, AT4G39753, AT4G39790, AT4G39810, AT4G39820, AT4G39830, AT4G39840, AT4G39860, AT4G39865, AT4G39870, AT4G39900, AT4G39985, AT4G40000, AT4G40045, AT4G40080, AT5G01020, AT5G01030, AT5G01050, AT5G01090, AT5G01140, AT5G01170,
AT5G01200, AT5G01250, AT5G01300, AT5G01365, AT5G01380, AT5G01390, AT5G01430, AT5G01440, AT5G01445, AT5G01460, AT5G01660, AT5G01700, AT5G01710, AT5G01712, AT5G01720, AT5G01732, AT5G01740, AT5G01849, AT5G01850, AT5G01860, AT5G01880, AT5G01881, AT5G01890, AT5G01910, AT5G01950,
AT5G01960, AT5G01980, AT5G02021, AT5G02330, AT5G02350, AT5G02430, AT5G02435, AT5G02440, AT5G02480, AT5G02540, AT5G02550, AT5G02570, AT5G02580, AT5G02610, AT5G02670, AT5G02680, AT5G02730, AT5G02760, AT5G02910, AT5G02930, AT5G02940, AT5G02950, AT5G03020, AT5G03110, AT5G03130,
AT5G03180, AT5G03220, AT5G03230, AT5G03250, AT5G03310, AT5G03330, AT5G03345, AT5G03380, AT5G03390, AT5G03440, AT5G03445, AT5G03460, AT5G03510, AT5G03560, AT5G03580, AT5G03590, AT5G03640, AT5G03750, AT5G03795, AT5G03820, AT5G03830, AT5G03870, AT5G03900, AT5G03905, AT5G03980,
AT5G03990, AT5G03995, AT5G04020, AT5G04080, AT5G04090, AT5G04120, AT5G04160, AT5G04170, AT5G04250, AT5G04267, AT5G04310, AT5G04350, AT5G04460, AT5G04550, AT5G04670, AT5G04710, AT5G04730, AT5G04750, AT5G04760, AT5G04780, AT5G04860, AT5G04885, AT5G04980, AT5G05010, AT5G05020,
AT5G05050, AT5G05090, AT5G05100, AT5G05140, AT5G05190, AT5G05220, AT5G05300, AT5G05310, AT5G05330, AT5G05365, AT5G05420, AT5G05530, AT5G05650, AT5G05657, AT5G05790, AT5G05795, AT5G05820, AT5G05830, AT5G05840, AT5G05880, AT5G05965, AT5G05985, AT5G06020, AT5G06043, AT5G06060,
AT5G06120, AT5G06125, AT5G06130, AT5G06330, AT5G06370, AT5G06380, AT5G06470, AT5G06480, AT5G06490, AT5G06570, AT5G06610, AT5G06630, AT5G06660, AT5G06670, AT5G06685, AT5G06700, AT5G06790, AT5G06810, AT5G06940, AT5G07020, AT5G07030, AT5G07040, AT5G07150, AT5G07152, AT5G07170,
AT5G07260, AT5G07310, AT5G07322, AT5G07330, AT5G07360, AT5G07400, AT5G07410, AT5G07430, AT5G07475, AT5G07580, AT5G07650, AT5G07675, AT5G07710, AT5G07740, AT5G07790, AT5G07800, AT5G07810, AT5G07820, AT5G07910, AT5G07940, AT5G07980, AT5G08010, AT5G08090, AT5G08110, AT5G08139,
AT5G08180, AT5G08240, AT5G08350, AT5G08400, AT5G08480, AT5G08650, AT5G08660, AT5G08670, AT5G08680, AT5G08690, AT5G08750, AT5G09340, AT5G09345, AT5G09445, AT5G09460, AT5G09461, AT5G09462, AT5G09463, AT5G09720, AT5G09800, AT5G09850, AT5G10020, AT5G10040, AT5G10050, AT5G10060,
AT5G10130, AT5G10190, AT5G10235, AT5G10278, AT5G10290, AT5G10350, AT5G10400, AT5G10410, AT5G10460, AT5G10560, AT5G10570, AT5G10580, AT5G10625, AT5G10650, AT5G10700, AT5G10750, AT5G10820, AT5G10830, AT5G10890, AT5G10950, AT5G10970, AT5G10980, AT5G10990, AT5G11020, AT5G11130,
AT5G11140, AT5G11240, AT5G11325, AT5G11330, AT5G11360, AT5G11370, AT5G11410, AT5G11460, AT5G11470, AT5G11475, AT5G11500, AT5G11570, AT5G11580, AT5G11600, AT5G11660, AT5G11770, AT5G11780, AT5G11850, AT5G11870, AT5G11910, AT5G11960, AT5G11970, AT5G11990, AT5G12000, AT5G12010,
AT5G12043, AT5G12060, AT5G12150, AT5G12190, AT5G12236, AT5G12240, AT5G12310, AT5G12320, AT5G12420, AT5G12440, AT5G12460, AT5G12470, AT5G12850, AT5G12890, AT5G12900, AT5G12910, AT5G12930, AT5G12950, AT5G12970, AT5G13090, AT5G13100, AT5G13130, AT5G13181, AT5G13210, AT5G13250,
AT5G13310, AT5G13370, AT5G13410, AT5G13760, AT5G13770, AT5G13810, AT5G13880, AT5G13970, AT5G13980, AT5G14020, AT5G14030, AT5G14150, AT5G14160, AT5G14210, AT5G14350, AT5G14370, AT5G14390, AT5G14410, AT5G14480, AT5G14495, AT5G14500, AT5G14710, AT5G14720, AT5G14770, AT5G14920,
AT5G14940, AT5G14970, AT5G14995, AT5G15000, AT5G15030, AT5G15110, AT5G15254, AT5G15260, AT5G15265, AT5G15270, AT5G15360, AT5G15560, AT5G15640, AT5G15660, AT5G15670, AT5G15725, AT5G15740, AT5G15750, AT5G15790, AT5G15815, AT5G15820, AT5G15845, AT5G15870, AT5G15880, AT5G15940,
AT5G15948, AT5G15950, AT5G16010, AT5G16030, AT5G16070, AT5G16090, AT5G16120, AT5G16210, AT5G16230, AT5G16285, AT5G16286, AT5G16330, AT5G16360, AT5G16410, AT5G16420, AT5G16450, AT5G16460, AT5G16470, AT5G16500, AT5G16567, AT5G16590, AT5G16610, AT5G16680, AT5G16700, AT5G16720,
AT5G16870, AT5G16880, AT5G17070, AT5G17073, AT5G17080, AT5G17190, AT5G17233, AT5G17270, AT5G17440, AT5G17470, AT5G17570, AT5G17590, AT5G17630, AT5G17670, AT5G17700, AT5G17720, AT5G17730, AT5G17760, AT5G17795, AT5G17840, AT5G17847, AT5G17850, AT5G17960, AT5G17980, AT5G18037,
AT5G18040, AT5G18065, AT5G18130, AT5G18160, AT5G18180, AT5G18220, AT5G18230, AT5G18245, AT5G18260, AT5G18310, AT5G18403, AT5G18420, AT5G18460, AT5G18470, AT5G18490, AT5G18500, AT5G18550, AT5G18600, AT5G18650, AT5G18720, AT5G18750, AT5G18780, AT5G18840, AT5G18900, AT5G18950,
AT5G18980, AT5G18990, AT5G19060, AT5G19100, AT5G19120, AT5G19130, AT5G19172, AT5G19175, AT5G19257, AT5G19340, AT5G19420, AT5G19430, AT5G19700, AT5G19710, AT5G19720, AT5G19730, AT5G19740, AT5G19870, AT5G19875, AT5G19900, AT5G19950, AT5G19960, AT5G20045, AT5G20060, AT5G20100,
AT5G20120, AT5G20160, AT5G20220, AT5G20390, AT5G20400, AT5G20430, AT5G20440, AT5G20500, AT5G20600, AT5G20610, AT5G20700, AT5G20740, AT5G20810, AT5G20820, AT5G20840, AT5G20860, AT5G20885, AT5G20940, AT5G20950, AT5G21030, AT5G21080, AT5G21090, AT5G21105, AT5G21130, AT5G21910,
AT5G21970, AT5G22090, AT5G22140, AT5G22150, AT5G22180, AT5G22190, AT5G22210, AT5G22310, AT5G22430, AT5G22460, AT5G22470, AT5G22490, AT5G22530, AT5G22540, AT5G22550, AT5G22560, AT5G22600, AT5G22730, AT5G22780, AT5G22788, AT5G22791, AT5G22810, AT5G22820, AT5G22850, AT5G22860,
AT5G22920, AT5G22930, AT5G22990, AT5G23027, AT5G23100, AT5G23130, AT5G23170, AT5G23240, AT5G23280, AT5G23350, AT5G23360, AT5G23370, AT5G23380, AT5G23390, AT5G23400, AT5G23405, AT5G23430, AT5G23460, AT5G23480, AT5G23760, AT5G23830, AT5G23850, AT5G23890, AT5G23910, AT5G23970,
AT5G24000, AT5G24010, AT5G24050, AT5G24130, AT5G24165, AT5G24180, AT5G24190, AT5G24220, AT5G24230, AT5G24240, AT5G24250, AT5G24316, AT5G24318, AT5G24355, AT5G24390, AT5G24430, AT5G24460, AT5G24570, AT5G24600, AT5G24610, AT5G24620, AT5G24680, AT5G24710, AT5G24735, AT5G24740,
AT5G24750, AT5G24760, AT5G24870, AT5G24880, AT5G24940, AT5G25020, AT5G25030, AT5G25040, AT5G25050, AT5G25100, AT5G25102, AT5G25170, AT5G25240, AT5G25265, AT5G25280, AT5G25310, AT5G25360, AT5G25410, AT5G25470, AT5G25475, AT5G25490, AT5G25590, AT5G25625, AT5G25630, AT5G25770,
AT5G25840, AT5G25960, AT5G25970, AT5G26080, AT5G26090, AT5G26100, AT5G26160, AT5G26190, AT5G26200, AT5G26220, AT5G26250, AT5G26260, AT5G26262, AT5G26280, AT5G26300, AT5G26330, AT5G26620, AT5G26630, AT5G26680, AT5G26710, AT5G26717, AT5G26730, AT5G26740, AT5G26770, AT5G26800,
AT5G26830, AT5G26848, AT5G26912, AT5G26990, AT5G27140, AT5G27220, AT5G27530, AT5G27690, AT5G27750, AT5G27820, AT5G27860, AT5G27889, AT5G27890, AT5G28000, AT5G28010, AT5G28040, AT5G28052, AT5G28090, AT5G28160, AT5G28237, AT5G28262, AT5G28288, AT5G28295, AT5G28300, AT5G28400,
AT5G28470, AT5G28620, AT5G28642, AT5G28690, AT5G28823, AT5G28910, AT5G28920, AT5G29054, AT5G29613, AT5G29624, AT5G30495, AT5G32440, AT5G33330, AT5G33370, AT5G34882, AT5G34930, AT5G35110, AT5G35120, AT5G35160, AT5G35180, AT5G35290, AT5G35430, AT5G35460, AT5G35470, AT5G35475,
AT5G35525, AT5G35526, AT5G35580, AT5G35603, AT5G35610, AT5G35660, AT5G35698, AT5G35735, AT5G35737, AT5G35830, AT5G35930, AT5G35940, AT5G35945, AT5G35950, AT5G35960, AT5G35970, AT5G36001, AT5G36190, AT5G36200, AT5G36260, AT5G36300, AT5G36925, AT5G36930, AT5G37000, AT5G37150,
AT5G37160, AT5G37250, AT5G37310, AT5G37320, AT5G37380, AT5G37474, AT5G37478, AT5G37520, AT5G37530, AT5G37560, AT5G37710, AT5G37730, AT5G37740, AT5G37750, AT5G37790, AT5G37840, AT5G37860, AT5G37900, AT5G37930, AT5G37940, AT5G37960, AT5G37980, AT5G38005, AT5G38010, AT5G38070,
AT5G38080, AT5G38155, AT5G38160, AT5G38170, AT5G38195, AT5G38197, AT5G38200, AT5G38210, AT5G38212, AT5G38220, AT5G38240, AT5G38270, AT5G38310, AT5G38314, AT5G38320, AT5G38340, AT5G38344, AT5G38350, AT5G38360, AT5G38370, AT5G38440, AT5G38510, AT5G38520, AT5G38570, AT5G38620,
AT5G38650, AT5G38690, AT5G38760, AT5G38780, AT5G38790, AT5G38820, AT5G38895, AT5G38900, AT5G38905, AT5G38930, AT5G38960, AT5G39090, AT5G39250, AT5G39330, AT5G39380, AT5G39410, AT5G39450, AT5G39471, AT5G39480, AT5G39490, AT5G39560, AT5G39570, AT5G39580, AT5G39581, AT5G39645,
AT5G39770, AT5G39785, AT5G39840, AT5G39850, AT5G39870, AT5G39880, AT5G40000, AT5G40020, AT5G40050, AT5G40060, AT5G40070, AT5G40150, AT5G40155, AT5G40250, AT5G40270, AT5G40340, AT5G40348, AT5G40400, AT5G40450, AT5G40470, AT5G40520, AT5G40540, AT5G40620, AT5G40630, AT5G40640,
AT5G40680, AT5G40700, AT5G40710, AT5G40720, AT5G40830, AT5G40855, AT5G40860, AT5G40960, AT5G40970, AT5G40980, AT5G41050, AT5G41060, AT5G41100, AT5G41110, AT5G41140, AT5G41180, AT5G41250, AT5G41310, AT5G41350, AT5G41380, AT5G41400, AT5G41440, AT5G41450, AT5G41460, AT5G41470,
AT5G41500, AT5G41550, AT5G41580, AT5G41605, AT5G41612, AT5G41620, AT5G41640, AT5G41650, AT5G41685, AT5G41690, AT5G41730, AT5G41740, AT5G41750, AT5G41760, AT5G41761, AT5G41765, AT5G41770, AT5G41800, AT5G41810, AT5G41920, AT5G41970, AT5G42053, AT5G42146, AT5G42200, AT5G42203,
AT5G42232, AT5G42235, AT5G42250, AT5G42280, AT5G42320, AT5G42325, AT5G42330, AT5G42350, AT5G42360, AT5G42370, AT5G42405, AT5G42420, AT5G42430, AT5G42500, AT5G42504, AT5G42570, AT5G42640, AT5G42660, AT5G42680, AT5G42690, AT5G42720, AT5G42765, AT5G42770, AT5G42830, AT5G42860,
AT5G42895, AT5G42905, AT5G42910, AT5G42930, AT5G42940, AT5G42950, AT5G43000, AT5G43030, AT5G43180, AT5G43200, AT5G43210, AT5G43230, AT5G43240, AT5G43260, AT5G43390, AT5G43401, AT5G43450, AT5G43455, AT5G43460, AT5G43490, AT5G43535, AT5G43540, AT5G43570, AT5G43680, AT5G43695,
AT5G43740, AT5G43745, AT5G43755, AT5G43790, AT5G43830, AT5G43910, AT5G43960, AT5G44005, AT5G44040, AT5G44050, AT5G44060, AT5G44080, AT5G44150, AT5G44260, AT5G44265, AT5G44306, AT5G44350, AT5G44440, AT5G44540, AT5G44550, AT5G44565, AT5G44568, AT5G44569, AT5G44578, AT5G44580,
AT5G44582, AT5G44630, AT5G44720, AT5G44770, AT5G44840, AT5G44850, AT5G44894, AT5G44910, AT5G44940, AT5G44973, AT5G45000, AT5G45020, AT5G45120, AT5G45180, AT5G45190, AT5G45200, AT5G45220, AT5G45275, AT5G45280, AT5G45290, AT5G45310, AT5G45320, AT5G45360, AT5G45440, AT5G45470,
AT5G45475, AT5G45480, AT5G45520, AT5G45540, AT5G45580, AT5G45590, AT5G45620, AT5G45690, AT5G45700, AT5G45720, AT5G45740, AT5G45745, AT5G45850, AT5G45910, AT5G45920, AT5G45973, AT5G46010, AT5G46080, AT5G46115, AT5G46150, AT5G46160, AT5G46170, AT5G46200, AT5G46220, AT5G46300,
AT5G46320, AT5G46500, AT5G46550, AT5G46560, AT5G46595, AT5G46650, AT5G46710, AT5G46770, AT5G46780, AT5G46810, AT5G46840, AT5G46850, AT5G46870, AT5G46871, AT5G46874, AT5G46910, AT5G46915, AT5G46920, AT5G46960, AT5G47000, AT5G47060, AT5G47070, AT5G47130, AT5G47150, AT5G47160,
AT5G47170, AT5G47180, AT5G47190, AT5G47210, AT5G47400, AT5G47430, AT5G47435, AT5G47510, AT5G47540, AT5G47550, AT5G47610, AT5G47660, AT5G47700, AT5G47710, AT5G47730, AT5G47740, AT5G47800, AT5G47900, AT5G47920, AT5G47980, AT5G48020, AT5G48060, AT5G48130, AT5G48140, AT5G48175,
AT5G48200, AT5G48220, AT5G48240, AT5G48290, AT5G48370, AT5G48385, AT5G48460, AT5G48465, AT5G48470, AT5G48490, AT5G48500, AT5G48515, AT5G48595, AT5G48605, AT5G48630, AT5G48640, AT5G48650, AT5G48657, AT5G48660, AT5G48680, AT5G48710, AT5G48750, AT5G48800, AT5G48860, AT5G48900,
AT5G48940, AT5G48960, AT5G48970, AT5G48980, AT5G49015, AT5G49040, AT5G49050, AT5G49060, AT5G49100, AT5G49170, AT5G49215, AT5G49250, AT5G49260, AT5G49280, AT5G49320, AT5G49334, AT5G49350, AT5G49370, AT5G49380, AT5G49410, AT5G49440, AT5G49448, AT5G49470, AT5G49530, AT5G49580,
AT5G49610, AT5G49640, AT5G49665, AT5G49680, AT5G49690, AT5G49700, AT5G49770, AT5G49800, AT5G49850, AT5G49900, AT5G49960, AT5G50010, AT5G50011, AT5G50012, AT5G50040, AT5G50060, AT5G50070, AT5G50090, AT5G50115, AT5G50120, AT5G50130, AT5G50150, AT5G50220, AT5G50290, AT5G50340,
AT5G50345, AT5G50370, AT5G50410, AT5G50450, AT5G50780, AT5G50801, AT5G50860, AT5G50900, AT5G50915, AT5G51105, AT5G51110, AT5G51150, AT5G51190, AT5G51250, AT5G51260, AT5G51270, AT5G51340, AT5G51360, AT5G51410, AT5G51440, AT5G51470, AT5G51490, AT5G51510, AT5G51570, AT5G51590,
AT5G51650, AT5G51795, AT5G51800, AT5G51840, AT5G51880, AT5G51920, AT5G51960, AT5G52010, AT5G52030, AT5G52070, AT5G52270, AT5G52280, AT5G52430, AT5G52547, AT5G52660, AT5G52700, AT5G52740, AT5G52750, AT5G52760, AT5G52840, AT5G52850, AT5G52882, AT5G52901, AT5G52940, AT5G52975,
AT5G53020, AT5G53030, AT5G53050, AT5G53140, AT5G53144, AT5G53205, AT5G53240, AT5G53270, AT5G53410, AT5G53420, AT5G53451, AT5G53486, AT5G53500, AT5G53570, AT5G53592, AT5G53680, AT5G53710, AT5G53720, AT5G53730, AT5G53740, AT5G53770, AT5G53780, AT5G53790, AT5G53800, AT5G53840,
AT5G53850, AT5G53880, AT5G53900, AT5G53910, AT5G53930, AT5G53990, AT5G54067, AT5G54145, AT5G54148, AT5G54170, AT5G54210, AT5G54240, AT5G54460, AT5G54480, AT5G54531, AT5G54550, AT5G54580, AT5G54620, AT5G54660, AT5G54700, AT5G54720, AT5G54930, AT5G54950, AT5G54980, AT5G55055,
AT5G55056, AT5G55100, AT5G55140, AT5G55270, AT5G55430, AT5G55507, AT5G55530, AT5G55560, AT5G55580, AT5G55620, AT5G55650, AT5G55690, AT5G55770, AT5G55790, AT5G55830, AT5G55855, AT5G55856, AT5G55860, AT5G55950, AT5G55970, AT5G55980, AT5G56040, AT5G56050, AT5G56060, AT5G56070,
AT5G56075, AT5G56100, AT5G56120, AT5G56200, AT5G56220, AT5G56240, AT5G56260, AT5G56365, AT5G56369, AT5G56430, AT5G56440, AT5G56460, AT5G56480, AT5G56520, AT5G56530, AT5G56570, AT5G56590, AT5G56690, AT5G56710, AT5G56745, AT5G56790, AT5G56810, AT5G56880, AT5G56890, AT5G56920,
AT5G56960, AT5G56990, AT5G57010, AT5G57035, AT5G57040, AT5G57060, AT5G57080, AT5G57130, AT5G57150, AT5G57181, AT5G57210, AT5G57330, AT5G57391, AT5G57410, AT5G57480, AT5G57500, AT5G57580, AT5G57640, AT5G57710, AT5G57720, AT5G57730, AT5G57750, AT5G57790, AT5G57840, AT5G57860,
AT5G57887, AT5G57910, AT5G58000, AT5G58030, AT5G58110, AT5G58120, AT5G58200, AT5G58340, AT5G58375, AT5G58390, AT5G58410, AT5G58610, AT5G58640, AT5G58680, AT5G58784, AT5G58787, AT5G58790, AT5G58900, AT5G58950, AT5G59000, AT5G59020, AT5G59050, AT5G59055, AT5G59105, AT5G59110,
AT5G59170, AT5G59210, AT5G59270, AT5G59330, AT5G59350, AT5G59360, AT5G59390, AT5G59450, AT5G59460, AT5G59470, AT5G59540, AT5G59660, AT5G59662, AT5G59732, AT5G59760, AT5G59770, AT5G59790, AT5G59830, AT5G59940, AT5G60142, AT5G60150, AT5G60190, AT5G60240, AT5G60250, AT5G60270,
AT5G60330, AT5G60370, AT5G60400, AT5G60470, AT5G60548, AT5G60553, AT5G60580, AT5G60610, AT5G60630, AT5G60650, AT5G60680, AT5G60700, AT5G60710, AT5G60720, AT5G60730, AT5G60750, AT5G60760, AT5G60820, AT5G60990, AT5G61090, AT5G61120, AT5G61140, AT5G61190, AT5G61330, AT5G61345,
AT5G61370, AT5G61412, AT5G61445, AT5G61520, AT5G61530, AT5G61560, AT5G61570, AT5G61590, AT5G61680, AT5G61890, AT5G61997, AT5G62080, AT5G62150, AT5G62260, AT5G62290, AT5G62440, AT5G62460, AT5G62560, AT5G62576, AT5G62620, AT5G62660, AT5G62780, AT5G62800, AT5G62820, AT5G62860,
AT5G62890, AT5G62900, AT5G62910, AT5G62950, AT5G62960, AT5G63020, AT5G63063, AT5G63100, AT5G63135, AT5G63180, AT5G63220, AT5G63260, AT5G63410, AT5G63490, AT5G63500, AT5G63520, AT5G63620, AT5G63700, AT5G63710, AT5G63905, AT5G63930, AT5G63940, AT5G63990, AT5G64030, AT5G64130,
AT5G64190, AT5G64220, AT5G64250, AT5G64320, AT5G64341, AT5G64342, AT5G64343, AT5G64401, AT5G64460, AT5G64572, AT5G64600, AT5G64710, AT5G64735, AT5G64816, AT5G64855, AT5G64950, AT5G65000, AT5G65005, AT5G65015, AT5G65040, AT5G65100, AT5G65170, AT5G65180, AT5G65220, AT5G65240,
AT5G65250, AT5G65260, AT5G65274, AT5G65290, AT5G65300, AT5G65320, AT5G65440, AT5G65490, AT5G65575, AT5G65590, AT5G65600, AT5G65609, AT5G65650, AT5G65660, AT5G65687, AT5G65880, AT5G65920, AT5G65980, AT5G66050, AT5G66070, AT5G66150, AT5G66180, AT5G66211, AT5G66370, AT5G66420,
AT5G66430, AT5G66440, AT5G66500, AT5G66550, AT5G66560, AT5G66600, AT5G66658, AT5G66710, AT5G66815, AT5G66817, AT5G66820, AT5G66840, AT5G66930, AT5G66940, AT5G66950, AT5G67000, AT5G67020, AT5G67040, AT5G67090, AT5G67120, AT5G67130, AT5G67140, AT5G67170, AT5G67200, AT5G67340,
AT5G67350, AT5G67430, AT5G67460, AT5G67490, AT5G67550, AT5G67630, AT7SL-1, ATAN11, ATARD2, ATAUX2-11, ATB BETA, ATB' ALPHA, ATB' DELTA, ATB' GAMMA, ATBET12, ATBETAFRUCT4, ATBFRUCT1, ATBRXL2, ATC, ATCAD4, AtCDC48C, ATCHX1, ATCHX8, ATCOAE, ATCRT1,
ATCS, ATCSA-1, ATCSLC08, ATCTH, ATDAD1, ATE1, ATE2F2, ATECP31, ATFP8, ATG12A, ATG18C, ATG18D, ATG18G, ATG18H, ATG2, ATG8C, ATG8E, ATGP4, ATH1, ATH13, ATHB-15, ATHB13, AtHB23, ATHM2, ATHM3,
AtIPCS1, AtIPCS2, ATK2, ATK4, ATL15, ATL2, ATL3, ATL4, ATL4H, ATL5, ATL63, ATL9, ATLP-1, ATM, ATM1, ATM2, ATMAK3, ATMAP4K ALPHA1, ATMND1, ATMPK13, AtMT4b, AtMYB103, ATMYC1, ATN, ATN1,
AtNug2, ATP-PRT1, ATPK7, ATPMEPCRD, ATPQ, ATRPAC42, ATRX, ATRZ-1A, AtRZ-1b, ATS2, AtS40-3, ATSDI1, ATSERAT3;1, ATSIK, ATSK12, ATSMC2, ATSPS4F, ATSYTF, ATTPPA, ATTPS6, ATUBC2-1, AtVEX1, ATWHY2, ATX1, ATXR6,
ATXRCC1, ATZW10, AUF2, AUG2, AUG3, AUG4, AUG6, AUG7, AUL1, AUR1, AVA-P2, AVP1, AXR4, AZG2, B ALPHA, B120, B160, B73, BAG5, BAG6, BAK1, BAM2, BAM3, BAM4, BAN,
BAP2, BARS1, BAS1, BAT5, BBX12, BBX13, BBX14, BBX15, BBX16, BBX17, BBX19, BBX26, BBX28, BBX29, BBX30, BBX8, BCA3, BCAT7, BCE2, BEE1, BEE2, BEH1, BEH3, BEL1, BEL10,
BEN1, BETA-OHASE 1, BETA-VPE, BG5, BGAL1, BGAL15, BGAL3, BGAL4, BGAL9, BGLU1, BGLU15, BGLU16, BGLU2, BGLU28, BGLU3, BGLU33, BGLU4, BGLU40, BGLU41, BGLU46, BGLU47, BGLU6, BGLU7, BGLU9, BG_PPAP,
bHLH071, bHLH104, bHLH121, bHLH34, bHLH39, BHLH92, BIK1, BIN2, BIR1, BKI1, BLH11, BLH4, BLH5, BLH6, BLH7, BLI, BLT, BME3, BMY2, BMY3, BNQ2, BNS, BOA, BOB1, BON2,
BON3, BOP2, BOR1, BOU, BPA1, BPC1, BPC2, BPC3, BPM1, BPM2, BPM6, BPS2, BRC1, BRCA2(IV), BRCA2B, BRCC36A, BRCC36B, BRG2, BRG3, BRH1, BRI1, BRIZ1, BRK1, BRL1, BRL2,
BRL3, BRX-LIKE3, BRXL4, BS14A, BSK10, BSK11, BSK5, BSK6, BSK7, BSK8, BSK9, BSL1, BSL2, BSMT1, BST1, BSU1, BT2, BTI2, BTS, BUBR1, BXL1, bZIP, bZIP1, bZIP16, bZIP19,
bZIP2, BZIP25, BZIP27, bZIP3, bZIP4, bZIP44, bZIP5, bZIP52, BZIP53, bZIP58, bZIP6, bZIP68, bZIP7, bZIP70, BZIP9, BZO1, BZO2H3, BZR1, BZS1, c-NAD-MDH2, c-NAD-MDH3, C/VIF1, C/VIF2, C2, CA2,
CAB2, CAD1, CAD5, CALS1, CalS7, CAM1, CAM4, CAM5, CAM8, CAM9, CAMBP25, CAND1, Cand1, CARA, CARB, CASP, CASP3, CASP5, CAT2, CAT8, CAX9, CB5-B, CB5-C, CB5-E, CBF1,
CBF4, CBL10, CBL6, CBSX5, CBSX6, CCB1, CcdA, CCH, CCMH, CCP2, CCR1, CCR2, CCR3, CDC20.4, cdc2cAt, CDC48, CDF1, CDF2, CDI, CDKB2;1, CDKB2;2, CDKD1;1, CDKD1;3, CDPK2, CDPK6
